Organism: Xenopus tropicalis
Source: Gene Ontology annotations
Aspect: biological process
Evidence codes: IBA biological aspect of ancestor

Genes annotated directly: involved in, IBA (4):
- amotl1 (angiomotin like 1)
- amotl2 (angiomotin like 2)
- amot (angiomotin)
- aga (aspartylglucosaminidase)

GO term: establishment of cell polarity involved in ameboidal cell migration
The specification and formation of anisotropic intracellular organization that contributes to the self-propelled directed movement of an ameboid cell.
Identifier: GO:0003365
Parent terms: is a establishment of cell polarity; part of ameboidal-type cell migration
